# supravalvar aortic stenosis

Organism: Mus musculus
Source: Mouse Genome Informatics, Mammalian Phenotype annotations of single-gene genotypes

a narrowing, diffuse constriction or obstruction of the ascending aorta located just distal to the aortic valve at the aortic root

Genes whose perturbation gives this phenotype (3):
- b2b1298Clo: b2b1298Clo/b2b1298Clo
- b2b370Clo: b2b370Clo/b2b370Clo
- Lox (lysyl oxidase): Lox<b2b370.2Clo>/Lox<b2b370.2Clo>

Identifier: MP:0010471
Synonyms: Aortic stenosis - supravalvar; ascending aorta stenosis; supravalvar stenosis; supravalvular aortic stenosis
Parent terms: is a aorta stenosis; is a abnormal aorta bulb morphology
